# HP_REDUCED_ATTENTION_REGULATION

Organism: Homo sapiens
Source: MSigDB 2026.2.Hs, Human Phenotype Ontology

Reduced attention regulation. An abnormality in one's ability to control their attention towards a specific subject or task can include difficulties in changing or maintaining attention. []

Members (570):
KCNT1, DNAJC21, SCN1B, GABRA5, HLA-DRB1, PUS7, ELN, PAH, AUH, PIEZO2, NFIB, FOXP1, KDM6B, GABBR1, POLA1, UFSP2, GTF2IRD2, SNORD115-1, RPL17, TBL1X, IGF2, POGZ, ASPNAT, RIC1, EMC10,
MKKS, PHIP, GNAQ, SMPD1, TBC1D24, TMEM270, ERF, SEC24C, ELFN1, CELF2, TNPO2, MT-ND1, SMC3, SPTAN1, CDC42BPB, PARS2, CHRNB2, DYRK1A, CACNA1C, ZNF292, DHDDS, CHD7, TGFBR2, POLG, KDM3B,
HCN1, SATB1, USP7, AGO1, KAT5, GNB5, MT-TH, SLC38A3, PPP3CA, NOP56, GNE, DNAJC6, TLK2, MAB21L1, MAN2B1, KCNK3, SLITRK1, HTRA2, GTF3C3, PANK2, BBS9, BCR, KAT8, CNKSR2, FGF8,
VPS13C, BCKDK, AUTS2, NKX2-1, WDPCP, MEN1, MADD, SLC25A36, PLA2G6, TUBB3, RFC2, ANKRD17, GRIK2, GATA4, MBD5, PPP2CA, MARK2, AARS1, PPP1R21, GABRA2, IFT27, SEMA3E, SHMT2, RRP12, METTL27,
CYFIP2, TGIF1, AP2M1, SRCAP, LGI3, ATP6V0A1, IQSEC1, SLC6A8, OTC, CPLX1, PTCH1, AHCY, MUTYH, SIN3B, ATP1A2, KDM4B, CACHD1, ARPC4, ANKRD11, SLC13A5, FLG, CAMTA1, TTC8, SHOC2, ALDH4A1,
SHH, ARID2, CHEK2, ATP9A, FBXO11, SRPX2, MED16, BAZ1B, ZDHHC9, OCA2, LAMP2, CDKN1B, OCRL, ATP6V1A, TRAK1, MAGEL2, DTNA, JRK, CARS1, GBA1, FGFR1, IGF1, MAPK1, PPFIA3, APC2,
CTCF, CSNK2A1, PRKN, CHD8, SLC6A19, TNRC6B, NLGN1, UBA5, SYNGAP1, CEP19, CIC, HIRA, ADH5, SEMA4A, GABRA1, PRKCG, TUBA1A, TNIK, SLC20A2, IFT74, MCTP2, UGGT1, HSPG2, SGSM3, TBC1D23,
CASP2, CDK8, RNU4-2, CHD5, THRB, SBDS, NODAL, VPS13A, PSAP, TET3, CNTNAP2, KCNA2, EEF1A2, BUD23, FERRY3, MDGA2, KCNH5, POLE, SETBP1, SLC6A1, PCDH19, KMT5B, UFD1, NUS1, XPO1,
BRCA2, ARVCF, REL, ABCD1, DRD5, SLC1A2, BCL11A, COQ5, DHTKD1, PTRHD1, ATP13A2, ARL6, STX1A, LRRK2, GALC, HNRNPK, TAF1, LMAN2L, CDON, EIF4A2, PIK3CA, SMC1A, TFE3, MT-ND6, YME1L1,
SLF2, MRPL39, GRIN2A, MED12, GNB1, CHD2, TIMM8A, CC2D1A, HDAC8, PARK7, ANAPC1, TWNK, TBX1, CDKN2B, SIN3A, SMARCA2, SATB2, PWAR1, PPP2R5C, JAM2, FZR1, SECISBP2, PTEN, SPTBN1, CHRNA7,
HNRNPH2, SLC9A7, MLXIPL, ADGRL1, PAK3, HDAC4, ZMIZ1, KIF14, FOXH1, NTRK2, RFX7, ATP10A, XPR1, HPD, CDK19, SIX3, BAP1, SCN2A, SCN3A, FANCD2, MSH2, FANCL, PMS2, TMEM163, MYT1L,
NBN, NSUN6, BBS5, FOCAD, MT-CO1, BMPR1A, MT-TW, PHF21A, DCDC2, GAS1, MKS1, NPAT, TRIO, RREB1, SETD1A, GLI2, ARSA, SH2B1, PDGFRB, DALRD3, BRD4, CHRNA4, SPRED1, PLCH1, TREX1,
MT-TF, TUBG1, HEPACAM, BBS2, CRBN, HIVEP2, H4C5, TSHB, YWHAG, IVD, RSRC1, NIPA1, HCRT, ASPM, SUPT16H, ADNP, TSC1, ACTL6B, PRMT7, DPYS, CFAP20, TIAM1, TRAPPC14, ATP1A3, PRKD1,
SMC5, ZMYM2, HNRNPR, MOG, RERE, PDZD8, WAC, ATM, STAG2, UBE3A, PRKAR1B, SUCLG1, DNM1, PDGFB, NEXMIF, CFAP418, DPH2, CDKN1C, GRIA1, STEEP1, UBAP2L, PACS2, GABRB2, TBX2, DPH1,
NOTCH3, DHCR7, PRR12, RAI1, SOBP, PTCHD1, PINK1, TMEM67, MT-TS2, NIPA2, NPAP1, HOXA2, MT-ND5, SLC7A6OS, MT-ND4, GALT, CBL, SNCA, ZFX, KCNC2, GP1BB, MLH1, SZT2, MAU2, DNAJC30,
GLUD1, DLG3, PLAG1, MKRN3, KICS2, MID1, POLD1, DYNC1I2, TKT, SNORD116-1, FLI1, NAA60, EBF3, ASL, TMCO1, ASCC3, CEP290, SRRM2, TNFSF4, MT-CO3, UBE4A, TBL2, DDB1, GLRX5, STS,
NPHP1, SRPK3, FOXP2, ZIC2, ZBTB20, SCN1A, UPF3B, SYNJ1, MT-TS1, UBR5, CRH, MAP1B, PCNT, BBS10, IFT172, GABRG2, CTSH, SCLT1, P2RY11, JARID2, SNRPN, KCNB1, HMGA2, LZTFL1, FOXG1,
DISP1, GABBR2, FGFR3, MT-TQ, PODXL, BBS1, PPP1R12A, PMS1, EHMT1, PURA, ALKBH8, SPG7, AMOTL1, FBXO28, CREBBP, BBS12, BBS4, AASS, TRIM32, CACNA1A, GRIA4, FGD1, NCF1, MT-CO2, DNAJC12,
GABRB3, KMT2A, NSD1, CDH11, CRKL, SPG11, VPS37D, NKAP, TANC2, YWHAZ, RNU2-2, KDM2B, ODC1, OPHN1, DYM, NAV3, SLC13A1, CLTC, GTF2IRD1, SLC2A1, CABP4, NECAP1, ATXN7L3, EP300, FGF12,
TUBB2B, MSH6, GRIN2D, BBIP1, NF1, CACNA1H, KIF11, CDH2, JMJD1C, PSMB1, SCN9A, CORO1A, SCAPER, NTRK1, UCHL1, CACNA2D1, SIM1, PRNP, TBCB, WDR83OS, FRYL, FKBP6, NBEA, CRIPTO, TSC2,
GTF2I, PIDD1, FMR1, LIMK1, LHCGR, MT-TL1, SYNE1, RPS20, BCORL1, ADA2, KCNA4, WBP11, MYORG, NFIA, KMT2B, CHD3, HLA-DQB1, AP3B2, DMPK, NR2F1, CLIP2, RAD21, STIL, BBS7, DLL1,
SH3KBP1, SOX5, CACNA1B, EIF4H, KCNN2, CAPRIN1, PCGF2, SLC6A11, DRD4, HNRNPC, SCN8A, CHRNA2, WSB2, SPEN, NAA15, AGO2, CMPK2, PNKP, HDC, KPNA3, EFL1, KRAS, NIPBL, PPM1D, ZNF365,
RPS6KC1, TAOK1, PWRN1, CYP27A1, MED12L, COMT, YY1, NDP, DEPDC5, CSGALNACT1, EPCAM, ZMYM3, EIF2AK1, TPH2, LRRC7, MED13, IFNG, SDCCAG8, SOX6, HERC2

Exact source: HP:5200044
